Organism: Bos taurus
Source: Gene Ontology annotations
Aspect: molecular function
Evidence codes: IEA electronic annotation

Genes annotated directly (1):
- MOGS: enables, IEA

Further genes annotated to more specific terms (12):
- AGL (amylo-alpha-1, 6-glucosidase, 4-alpha-glucanotransferase)
- GAA
- GANAB
- GANC
- GBA1 (glucosylceramidase beta 1)
- GBA2 (glucosylceramidase beta 2)
- GBA3 (glucosylceramidase beta 3)
- LCT (lactase)
- LCTL (lactase like)
- MGAM (maltase-glucoamylase)
- PGGHG
- SI (sucrase-isomaltase)

GO term: glucosidase activity
Catalysis of the hydrolysis of glucosyl compounds, substances containing a group derived from a cyclic form of glucose or a glucose derivative.
Identifier: GO:0015926
Parent terms: is a hydrolase activity, hydrolyzing O-glycosyl compounds
Child terms with annotated genes: beta-glucosidase activity (5); protein-glucosylgalactosylhydroxylysine glucosidase activity (1); alpha-glucosidase activity (7)
